Disease: Dandy-Walker syndrome
Species: Xenopus tropicalis
Database: Alliance of Genome Resources disease annotations
Description: A cerebellar disease that is characterized by hypoplasia and upward rotation of the cerebellar vermis and cystic dilation of the fourth ventricle.
Identifier: DOID:2785
Synonyms: atresia of foramina of Magendie and Luschka; Dandy-Walker complex; Dandy-Walker deformities; Dandy-Walker deformity; DWS; familial Dandy-Walker syndrome
Parent terms: is a hydrocephalus; is a syndrome; is a cerebellar disease; is a Nervous System Malformations
Child terms with annotated genes: Ritscher-Schinzel syndrome (4); syndromic X-linked intellectual disability 5 (1); Dandy Walker Cyst (1)
Evidence codes: IEA electronic annotation

Associated genes (2):
- zic4 (Zic family member 4): implicated via orthology, IEA based on Zic4 (Mmu)
- znf423 (zinc finger protein 423): implicated via orthology, IEA based on Zfp423 (Mmu)

Further genes annotated to more specific terms (6):
- dpysl5 (dihydropyrimidinase like 5)
- vps35l (VPS35 endosomal protein sorting factor like)
- ccdc22 (coiled-coil domain containing 22)
- ap1s2 (adaptor related protein complex 1 subunit sigma 2)
- nphp3 (nephronophthisis 3 (adolescent))
- washc5 (WASH complex subunit 5)
